Organism: Homo sapiens
Source: Harmonizome dataset GO Biological Process Annotations
Set type: biological process
Association: gene-biological process associations from curated gene annotations
Measurement: association by literature curation

Genes (16):
ABCA1 ABCA12 ABCA7 ABCG1 ADIPOQ APOE LIPG LRP1 NFKBIA NR1H2 NR1H3 PLTP PON1 PTCH1 SCP2 SIRT1

Gene list: positive regulation of cholesterol transport
Any process that activates or increases the frequency, rate or extent of the directed movement of cholesterol into, out of or within a cell, or between cells, by means of some agent such as a transporter or pore. (Gene Ontology, GO_0032376)
Link: http://amigo.geneontology.org/amigo/term/GO:0032376
